Organism: Saccharomyces cerevisiae S288C
Source: Saccharomyces Genome Database phenotype annotations

Genes whose perturbation gives this phenotype (110):
- ALG11 (alpha-1,2-mannosyltransferase ALG11): repressible, large-scale survey, Tet-regulated essential ORF strain collection (doxycycline represses expression)|; increased chromos PMID:22673806
- ALG14 (N-acetylglucosaminyldiphosphodolichol N-acetylglucosaminyltransferase anchoring subunit ALG14): repressible, large-scale survey, Tet-regulated essential ORF strain collection (doxycycline represses expression)|; increased chromos PMID:22673806
- AME1 (Ame1p): repressible, large-scale survey, Tet-regulated essential ORF strain collection (doxycycline represses expression)|; increased chromos PMID:22673806
- ARC40 (Arc40p): repressible, large-scale survey, Tet-regulated essential ORF strain collection (doxycycline represses expression)|; increased spontan PMID:22673806
- ARP4 (Arp4p): repressible, large-scale survey, Tet-regulated essential ORF strain collection (doxycycline represses expression)|; increased spontan PMID:22673806
- ARP7 (Arp7p): repressible, large-scale survey, Tet-regulated essential ORF strain collection (doxycycline represses expression)|; increased chromos PMID:22673806
- BET1 (Bet1p): repressible, large-scale survey, Tet-regulated essential ORF strain collection (doxycycline represses expression)|; increased chromos PMID:22673806
- CDC14 (phosphoprotein phosphatase CDC14): repressible, large-scale survey, Tet-regulated essential ORF strain collection (doxycycline represses expression)|; increased chromos PMID:22673806
- CDC21 (thymidylate synthase): repressible, large-scale survey, Tet-regulated essential ORF strain collection (doxycycline represses expression)|; increased chromos PMID:22673806
- CDC45 (DNA replication initiation factor CDC45): repressible, classical genetics, Tet-regulated essential ORF strain collection (doxycycline represses expression)|; increased chromos PMID:22673806; repressible, large-scale survey, Tet-regulated essential ORF strain collection (doxycycline represses expression)|; increased chromos PMID:22673806
- CDC48 (AAA family ATPase CDC48): repressible, large-scale survey, Tet-regulated essential ORF strain collection (doxycycline represses expression)|; increased chromos PMID:22673806
- CDC8 (bifunctional thymidylate/uridylate kinase): repressible, large-scale survey, Tet-regulated essential ORF strain collection (doxycycline represses expression)|; increased chromos PMID:22673806
- CDC9 (DNA ligase (ATP) CDC9): repressible, large-scale survey, Tet-regulated essential ORF strain collection (doxycycline represses expression)|; increased spontan PMID:22673806
- CKS1 (cyclin-dependent protein kinase regulatory subunit CKS1): repressible, large-scale survey, Tet-regulated essential ORF strain collection (doxycycline represses expression)|; increased spontan PMID:22673806
- COP1 (coatomer subunit alpha): repressible, large-scale survey, Tet-regulated essential ORF strain collection (doxycycline represses expression)|; increased spontan PMID:22673806
- CSE1 (importin-alpha export receptor): repressible, classical genetics, Tet-regulated essential ORF strain collection (doxycycline represses expression)|; increased chromos PMID:22673806; repressible, large-scale survey, Tet-regulated essential ORF strain collection (doxycycline represses expression)|; increased chromos PMID:22673806
- DBF4 (protein serine/threonine kinase activating protein DBF4): repressible, large-scale survey, Tet-regulated essential ORF strain collection (doxycycline represses expression)|; increased chromos PMID:22673806
- DED81 (asparagine--tRNA ligase DED81): repressible, large-scale survey, Tet-regulated essential ORF strain collection (doxycycline represses expression)|; increased chromos PMID:22673806
- DFR1 (dihydrofolate reductase): repressible, large-scale survey, Tet-regulated essential ORF strain collection (doxycycline represses expression)|; increased chromos PMID:22673806
- DNA2 (bifunctional ATP-dependent DNA helicase/ssDNA endodeoxyribonuclease DNA2): repressible, classical genetics, Tet-regulated essential ORF strain collection (doxycycline represses expression)|; increased chromos PMID:22673806; repressible, large-scale survey, Tet-regulated essential ORF strain collection (doxycycline represses expression)|; increased chromos PMID:22673806
- DOP1 (Dop1p): repressible, large-scale survey, Tet-regulated essential ORF strain collection (doxycycline represses expression)|; increased spontan PMID:22673806
- DPB11 (protein kinase activating protein DPB11): repressible, classical genetics, Tet-regulated essential ORF strain collection (doxycycline represses expression)|; increased chromos PMID:22673806; repressible, large-scale survey, Tet-regulated essential ORF strain collection (doxycycline represses expression)|; increased chromos PMID:22673806
- DPB2 (DNA polymerase epsilon noncatalytic subunit): repressible, large-scale survey, Tet-regulated essential ORF strain collection (doxycycline represses expression)|; increased chromos PMID:22673806
- EPL1 (Epl1p): repressible, large-scale survey, Tet-regulated essential ORF strain collection (doxycycline represses expression)|; increased chromos PMID:22673806
- ERG10 (acetyl-CoA C-acetyltransferase): repressible, large-scale survey, Tet-regulated essential ORF strain collection (doxycycline represses expression)|; increased chromos PMID:22673806
- ERG26 (sterol-4-alpha-carboxylate 3-dehydrogenase (decarboxylating)): repressible, large-scale survey, Tet-regulated essential ORF strain collection (doxycycline represses expression)|; increased spontan PMID:22673806
- EXO84 (exocyst subunit EXO84): repressible, large-scale survey, Tet-regulated essential ORF strain collection (doxycycline represses expression)|; increased chromos PMID:22673806
- FIP1 (cleavage polyadenylation factor subunit FIP1): repressible, large-scale survey, Tet-regulated essential ORF strain collection (doxycycline represses expression)|; increased chromos PMID:22673806
- FOL2 (GTP cyclohydrolase I): repressible, large-scale survey, Tet-regulated essential ORF strain collection (doxycycline represses expression)|; increased chromos PMID:22673806
- GPN2 (GTPase GPN2): repressible, large-scale survey, Tet-regulated essential ORF strain collection (doxycycline represses expression)|; increased chromos PMID:22673806
- IRR1 (cohesin subunit IRR1): repressible, large-scale survey, Tet-regulated essential ORF strain collection (doxycycline represses expression)|; increased spontan PMID:22673806
- KEI1 (Kei1p): repressible, large-scale survey, Tet-regulated essential ORF strain collection (doxycycline represses expression)|; increased chromos PMID:22673806
- LAS17 (actin-binding protein LAS17): repressible, large-scale survey, Tet-regulated essential ORF strain collection (doxycycline represses expression)|; increased chromos PMID:22673806
- LSM4 (U6 snRNA complex subunit LSM4): repressible, large-scale survey, Tet-regulated essential ORF strain collection (doxycycline represses expression)|; increased chromos PMID:22673806
- MCM10 (Mcm10p): repressible, large-scale survey, Tet-regulated essential ORF strain collection (doxycycline represses expression)|; increased chromos PMID:22673806
- MCM4 (MCM DNA helicase complex subunit MCM4): repressible, classical genetics, Tet-regulated essential ORF strain collection (doxycycline represses expression)|; increased chromos PMID:22673806; repressible, large-scale survey, Tet-regulated essential ORF strain collection (doxycycline represses expression)|; increased chromos PMID:22673806
- MCM5 (MCM DNA helicase complex subunit MCM5): repressible, classical genetics, Tet-regulated essential ORF strain collection (doxycycline represses expression)|; increased chromos PMID:22673806; repressible, large-scale survey, Tet-regulated essential ORF strain collection (doxycycline represses expression)|; increased chromos PMID:22673806
- MCM7 (DNA replication licensing factor MCM7): repressible, classical genetics, Tet-regulated essential ORF strain collection (doxycycline represses expression)|; increased chromos PMID:22673806; repressible, large-scale survey, Tet-regulated essential ORF strain collection (doxycycline represses expression)|; increased chromos PMID:22673806
- MED6 (mediator complex subunit MED6): repressible, large-scale survey, Tet-regulated essential ORF strain collection (doxycycline represses expression)|; increased chromos PMID:22673806
- MED8 (RNA polymerase II mediator complex subunit MED8): repressible, large-scale survey, Tet-regulated essential ORF strain collection (doxycycline represses expression)|; increased chromos PMID:22673806
- MET30 (ubiquitin-binding SDF ubiquitin ligase complex subunit MET30): repressible, large-scale survey, Tet-regulated essential ORF strain collection (doxycycline represses expression)|; increased chromos PMID:22673806
- MOB1 (Mob1p): repressible, large-scale survey, Tet-regulated essential ORF strain collection (doxycycline represses expression)|; increased chromos PMID:22673806
- MOT1 (DNA-binding ATPase): repressible, large-scale survey, Tet-regulated essential ORF strain collection (doxycycline represses expression)|; increased spontan PMID:22673806
- MRS6 (GTPase-activating protein MRS6): repressible, large-scale survey, Tet-regulated essential ORF strain collection (doxycycline represses expression)|; increased chromos PMID:22673806
- MTW1 (MIND complex subunit MTW1): repressible, large-scale survey, Tet-regulated essential ORF strain collection (doxycycline represses expression)|; increased chromos PMID:22673806
- NDC80 (kinetochore-associated Ndc80 complex subunit NDC80): repressible, large-scale survey, Tet-regulated essential ORF strain collection (doxycycline represses expression)|; increased chromos PMID:22673806
- NDD1 (Ndd1p): repressible, large-scale survey, Tet-regulated essential ORF strain collection (doxycycline represses expression)|; increased spontan PMID:22673806
- NOP10 (snoRNP complex protein NOP10): repressible, large-scale survey, Tet-regulated essential ORF strain collection (doxycycline represses expression)|; increased chromos PMID:22673806
- NSE1 (Smc5-Smc6 complex subunit NSE1): repressible, classical genetics, Tet-regulated essential ORF strain collection (doxycycline represses expression)|; increased chromos PMID:22673806; repressible, large-scale survey, Tet-regulated essential ORF strain collection (doxycycline represses expression)|; increased chromos PMID:22673806
- NUF2 (kinetochore-associated Ndc80 complex subunit NUF2): repressible, classical genetics, Tet-regulated essential ORF strain collection (doxycycline represses expression)|; increased chromos PMID:22673806; repressible, large-scale survey, Tet-regulated essential ORF strain collection (doxycycline represses expression)|; increased chromos PMID:22673806
- NUP145 (nucleocytoplasmic transporter NUP145): repressible, large-scale survey, Tet-regulated essential ORF strain collection (doxycycline represses expression)|; increased chromos PMID:22673806
- NUP85 (Nup85p): repressible, large-scale survey, Tet-regulated essential ORF strain collection (doxycycline represses expression)|; increased chromos PMID:22673806
- OST2 (dolichyl-diphosphooligosaccharide-protein glycotransferase): repressible, large-scale survey, Tet-regulated essential ORF strain collection (doxycycline represses expression)|; increased chromos PMID:22673806
- PDS5 (sister chromatid cohesion factor PDS5): repressible, large-scale survey, Tet-regulated essential ORF strain collection (doxycycline represses expression)|; increased chromos PMID:22673806
- PLP2 (Plp2p): repressible, large-scale survey, Tet-regulated essential ORF strain collection (doxycycline represses expression)|; increased chromos PMID:22673806
- PMI40 (mannose-6-phosphate isomerase PMI40): repressible, large-scale survey, Tet-regulated essential ORF strain collection (doxycycline represses expression)|; increased chromos PMID:22673806
- POB3 (FACT complex subunit POB3): repressible, large-scale survey, Tet-regulated essential ORF strain collection (doxycycline represses expression)|; increased chromos PMID:22673806
- POL12 (DNA-directed DNA polymerase alpha subunit POL12): repressible, large-scale survey, Tet-regulated essential ORF strain collection (doxycycline represses expression)|; increased chromos PMID:22673806
- POL2 (DNA polymerase epsilon catalytic subunit): repressible, classical genetics, Tet-regulated essential ORF strain collection (doxycycline represses expression)|; increased chromos PMID:22673806; repressible, large-scale survey, Tet-regulated essential ORF strain collection (doxycycline represses expression)|; increased chromos PMID:22673806
- POL30 (proliferating cell nuclear antigen): repressible, classical genetics, Tet-regulated essential ORF strain collection (doxycycline represses expression)|; increased chromos PMID:22673806; repressible, large-scale survey, Tet-regulated essential ORF strain collection (doxycycline represses expression)|; increased chromos PMID:22673806
- PRI2 (DNA primase subunit PRI2): repressible, large-scale survey, Tet-regulated essential ORF strain collection (doxycycline represses expression)|; increased chromos PMID:22673806
- PRP16 (DEAH-box RNA helicase PRP16): repressible, large-scale survey, Tet-regulated essential ORF strain collection (doxycycline represses expression)|; increased chromos PMID:22673806
- PRP6 (U4/U6-U5 snRNP complex subunit PRP6): repressible, large-scale survey, Tet-regulated essential ORF strain collection (doxycycline represses expression)|; increased chromos PMID:22673806
- PSF1 (DNA replication protein PSF1): repressible, large-scale survey, Tet-regulated essential ORF strain collection (doxycycline represses expression)|; increased chromos PMID:22673806
- PSF2 (DNA replication protein PSF2): repressible, large-scale survey, Tet-regulated essential ORF strain collection (doxycycline represses expression)|; increased chromos PMID:22673806
- RAD3 (TFIIH/NER complex ATP-dependent 5'-3' DNA helicase subunit RAD3): repressible, large-scale survey, Tet-regulated essential ORF strain collection (doxycycline represses expression)|; increased chromos PMID:22673806
- REA1 (AAA family ATPase midasin): repressible, large-scale survey, Tet-regulated essential ORF strain collection (doxycycline represses expression)|; increased chromos PMID:22673806
- RFC2 (replication factor C subunit 2): repressible, classical genetics, Tet-regulated essential ORF strain collection (doxycycline represses expression)|; increased chromos PMID:22673806; repressible, large-scale survey, Tet-regulated essential ORF strain collection (doxycycline represses expression)|; increased chromos PMID:22673806
- RFC5 (replication factor C subunit 5): repressible, classical genetics, Tet-regulated essential ORF strain collection (doxycycline represses expression)|; increased chromos PMID:22673806; repressible, large-scale survey, Tet-regulated essential ORF strain collection (doxycycline represses expression)|; increased chromos PMID:22673806
- RPC10 (DNA-directed RNA polymerase core subunit RPC10): repressible, large-scale survey, Tet-regulated essential ORF strain collection (doxycycline represses expression)|; increased chromos PMID:22673806
- RPT6 (proteasome regulatory particle base subunit RPT6): repressible, large-scale survey, Tet-regulated essential ORF strain collection (doxycycline represses expression)|; increased chromos PMID:22673806
- RSC6 (Rsc6p): repressible, large-scale survey, Tet-regulated essential ORF strain collection (doxycycline represses expression)|; increased spontan PMID:22673806
- RSP5 (NEDD4 family E3 ubiquitin-protein ligase): repressible, large-scale survey, Tet-regulated essential ORF strain collection (doxycycline represses expression)|; increased spontan PMID:22673806
- SDS22 (type 1 protein phosphatase-activating protein SDS22): repressible, large-scale survey, Tet-regulated essential ORF strain collection (doxycycline represses expression)|; increased chromos PMID:22673806
- SEC10 (exocyst subunit SEC10): repressible, large-scale survey, Tet-regulated essential ORF strain collection (doxycycline represses expression)|; increased chromos PMID:22673806
- SEC18 (AAA family ATPase SEC18): repressible, large-scale survey, Tet-regulated essential ORF strain collection (doxycycline represses expression)|; increased chromos PMID:22673806
- SEC31 (Sec31p): repressible, large-scale survey, Tet-regulated essential ORF strain collection (doxycycline represses expression)|; increased spontan PMID:22673806
- SEN1 (DNA/RNA helicase SEN1): repressible, large-scale survey, Tet-regulated essential ORF strain collection (doxycycline represses expression)|; increased chromos PMID:22673806
- SKI6 (exosome non-catalytic core subunit SKI6): repressible, large-scale survey, Tet-regulated essential ORF strain collection (doxycycline represses expression)|; increased chromos PMID:22673806
- SLD5 (DNA replication protein SLD5): repressible, large-scale survey, Tet-regulated essential ORF strain collection (doxycycline represses expression)|; increased spontan PMID:22673806
- SLN1 (histidine kinase): repressible, large-scale survey, Tet-regulated essential ORF strain collection (doxycycline represses expression)|; increased chromos PMID:22673806
- SMC4 (condensin subunit SMC4): repressible, large-scale survey, Tet-regulated essential ORF strain collection (doxycycline represses expression)|; increased chromos PMID:22673806
- SPC110 (Spc110p): repressible, large-scale survey, Tet-regulated essential ORF strain collection (doxycycline represses expression)|; increased chromos PMID:22673806
- SPC19 (Spc19p): repressible, large-scale survey, Tet-regulated essential ORF strain collection (doxycycline represses expression)|; increased chromos PMID:22673806
- SPC24 (kinetochore-associated Ndc80 complex subunit SPC24): repressible, large-scale survey, Tet-regulated essential ORF strain collection (doxycycline represses expression)|; increased chromos PMID:22673806
- SPC3 (signal peptidase complex subunit SPC3): repressible, large-scale survey, Tet-regulated essential ORF strain collection (doxycycline represses expression)|; increased chromos PMID:22673806
- SPC97 (gamma-tubulin-complex subunit SPC97): repressible, large-scale survey, Tet-regulated essential ORF strain collection (doxycycline represses expression)|; increased chromos PMID:22673806
- SPT16 (chromatin-remodeling protein SPT16): repressible, classical genetics, Tet-regulated essential ORF strain collection (doxycycline represses expression)|; increased chromos PMID:22673806; repressible, large-scale survey, Tet-regulated essential ORF strain collection (doxycycline represses expression)|; increased chromos PMID:22673806
- SRB6 (Srb6p): repressible, large-scale survey, Tet-regulated essential ORF strain collection (doxycycline represses expression)|; increased chromos PMID:22673806
- SRP102 (Signal recognition particle receptor subunit beta): repressible, large-scale survey, Tet-regulated essential ORF strain collection (doxycycline represses expression)|; increased chromos PMID:22673806
- SRP68 (signal recognition particle subunit SRP68): repressible, large-scale survey, Tet-regulated essential ORF strain collection (doxycycline represses expression)|; increased spontan PMID:22673806
- SRP72 (signal recognition particle subunit SRP72): repressible, large-scale survey, Tet-regulated essential ORF strain collection (doxycycline represses expression)|; increased chromos PMID:22673806
- SSU72 (RNA polymerase II subunit A C-terminal domain phosphatase): repressible, large-scale survey, Tet-regulated essential ORF strain collection (doxycycline represses expression)|; increased chromos PMID:22673806
- STT4 (1-phosphatidylinositol 4-kinase STT4): repressible, large-scale survey, Tet-regulated essential ORF strain collection (doxycycline represses expression)|; increased chromos PMID:22673806
- TAF1 (histone acetyltransferase): repressible, large-scale survey, Tet-regulated essential ORF strain collection (doxycycline represses expression)|; increased chromos PMID:22673806
- TAF10 (Taf10p): repressible, large-scale survey, Tet-regulated essential ORF strain collection (doxycycline represses expression)|; increased chromos PMID:22673806
- TAF12 (Taf12p): repressible, large-scale survey, Tet-regulated essential ORF strain collection (doxycycline represses expression)|; increased chromos PMID:22673806
- TAF13 (Taf13p): repressible, large-scale survey, Tet-regulated essential ORF strain collection (doxycycline represses expression)|; increased chromos PMID:22673806
- TAF2 (transcription initiation factor TFIID subunit TAF2): repressible, large-scale survey, Tet-regulated essential ORF strain collection (doxycycline represses expression)|; increased spontan PMID:22673806
- TAF7 (TATA-binding protein-associated factor TAF7): repressible, large-scale survey, Tet-regulated essential ORF strain collection (doxycycline represses expression)|; increased chromos PMID:22673806
- TAF9 (chromatin modification protein): repressible, large-scale survey, Tet-regulated essential ORF strain collection (doxycycline represses expression)|; increased chromos PMID:22673806
- TFB3 (TFIIH/NER complex subunit TFB3): repressible, large-scale survey, Tet-regulated essential ORF strain collection (doxycycline represses expression)|; increased chromos PMID:22673806
- TIP20 (Tip20p): repressible, large-scale survey, Tet-regulated essential ORF strain collection (doxycycline represses expression)|; increased chromos PMID:22673806
- TOA1 (transcription initiation factor IIA large subunit): repressible, large-scale survey, Tet-regulated essential ORF strain collection (doxycycline represses expression)|; increased chromos PMID:22673806
- UBC9 (E2 SUMO-conjugating protein UBC9): repressible, classical genetics, Tet-regulated essential ORF strain collection (doxycycline represses expression)|; increased chromos PMID:22673806; repressible, large-scale survey, Tet-regulated essential ORF strain collection (doxycycline represses expression)|; increased chromos PMID:22673806
- UFD1 (polyubiquitin-binding protein UFD1): repressible, large-scale survey, Tet-regulated essential ORF strain collection (doxycycline represses expression)|; increased spontan PMID:22673806
- VRG4 (GDP-mannose transporter): repressible, large-scale survey, Tet-regulated essential ORF strain collection (doxycycline represses expression)|; increased chromos PMID:22673806
- WBP1 (dolichyl-diphosphooligosaccharide-protein glycotransferase): repressible, large-scale survey, Tet-regulated essential ORF strain collection (doxycycline represses expression)|; increased chromos PMID:22673806
- YDR341C (arginine--tRNA ligase): repressible, large-scale survey, Tet-regulated essential ORF strain collection (doxycycline represses expression)|; increased chromos PMID:22673806
- YPP1 (Ypp1p): repressible, large-scale survey, Tet-regulated essential ORF strain collection (doxycycline represses expression)|; increased spontan PMID:22673806

Phenotype: chromosome/plasmid maintenance: decreased (doxycycline)
Parent terms: is a chromosome/plasmid maintenance: decreased
